Organism: Homo sapiens
Source: ChEA3 tissue library, endocrine glands
Content: genes co-expressed with the factor in samples of this tissue

Co-expressed genes (300):
RP11-12A20.7 BFAR TMEM81 KIAA1586 TMEM126A RNF139 PIAS4 AHRR COMMD5 EMC8 AEN FKBP6 ABCF2 NCCRP1 SMNDC1 BTF3L4 LSG1 SUPT4H1 PSMD8 SMYD5 COL20A1 GATAD2A ZNF230 SLBP PSMC4
DDX39A SRSF12 OR4F13P EMC7 ILF2 KPTN ORMDL2 ZNF79 GRWD1 SPINDOC PNRC2 CNN2P4 UBE2SP1 LEFTY2 BCL7B MAP1S CTC-359D24.3 DBIL5P MAD2L1BP CH17-431G21.1 DPM1 DNLZ RPL23AP38 KATNBL1P6 TMEM201
GATA4 MRTO4 PLA2G5 GAGE12J H2AX ELF4 SLC35A2 CST2 YRDC RAD18 ARF4 PISD SLC3A2 GZMM DOHH PRPF4 C8orf89 ST7L ZNF491 RFC4 MEX3A WRAP73 H2BP6 MED16 CCDC59
CLP1 EMBP1 ZNF778 PSORS1C1 ZDHHC9 POMZP3 RPL5P35 SLC25A6P5 HSPBP1 TYRP1 TICRR STK24P1 CA9 DNAJC19P1 AOC2 WDR18 CMTM1 ZNF565 MTCO1P19 MTCH2 PRSS53 YARS2 LINC02693 MPRIPP1 TMCO1
RP4-730K3.3 EED RP11-692N5.2 GPN3 RIPK2 RPS19P1 TRIAP1 EMP3 DDB2 ANP32CP GLO1 CCDC97 BAX PHF5A DDX47 TMEM222 YY2 CDC23 B4GALT2 GLYATL2 MRPL32 RPL37P23 TSR2 UQCC5 GDI1
PEA15 RPS27P27 ZNHIT6 CGB2 GBA1 SLC71A1 RFC3 NAA10 SNAI2 SLC35B2 CFAP65 RPSAP40 PPIAP6 CIP2A RP11-468E2.2 AC007365.4 RAET1E ARF5 MCAT RP1-39G22.4 LACTB SLC25A5P2 NDUFB9 PARS2 BTBD10
REG4 TNPO2 ZNF787 RP11-366M4.11 RNF113A TAC3 TSPAN6 BBC3 RFLNB HMGB3 SKA2 MAP1LC3B NEDD1 HS6ST1P1 HMGN1P18 TRIM60P14 TOMM5 OR7E24 RMND1 RCC2P8 UBQLN4 TMEM31 TRIM15 SLC35F2 MAGEC1
RS1 ST6GALNAC4 SACK1G COPS3 TSLIG2 GTF2F2 PIANP WASHC2EP MTCO1P24 RP11-760D2.10 CDKN1A RFK DYNLL1P1 SNRPCP10 UBALD2 RP11-587D21.1 EIF2S3B LRRC8E PLK4 RP11-546B8.3 OR7E117P GAS2L3 DASS-312M4.10 AL049758.2 RBBP5
GTF2H1 ZMYND19 CTC-518B2.8 DNAJC8 CFAP52 LYPD1 RP1-66C13.4 SLC25A5P8 KLF16 DXO NAXE SLC52A2 RP11-133K1.1 DKKL1 C1D ZNF92 RP11-147K6.2 GAPDHP45 NDUFS5P5 RBM22 BDKRB1 GOLGA8H HSPB1P1 SMIM29 NAT2
LA16C-60G3.6 COX6A1 RPL19P11 RPL4P2 GAGE1 OR4C4P AMH FAM133CP SPCS2P4 SYF2 TICAM1 OR7C1 RP4-604A21.1 NPM1P19 PLGRKT NTMT1 DRAM2 GAST POLR2E TIMM23 SIGMAR1 NOP56P1 GPC2 ARL6IP1 POLR2F
UBE2E1 RP11-757G14.3 MAD2L2 POU5F1B MYO1A GRPEL1 ATG3 ZNF341 RUSC1 ZNF282 WDR77 TUFT1 TEX15 MTND5P8 XRN2 ANKK1 CRMP1 PHF23 FBXO22 TPMTP1 RPUSD1 SF3A2 BRI3 RP11-309P22.1 RP1-232L24.2
YARS1 GNL2 MTND2P24 LIN9 MAD2L1 WDR48 KB-1090H4.2 ZFYVE1 PLEKHF2 TCF24 ALYREF RP11-463H24.1 BAK1 UFSP1 PCMT1 SNRPCP20 PHLDA2 SNRPC SNRPCP9 RPS26P35 AKR1B10P2 BRIX1 UNC79 RP11-318A15.7 SESN2

Transcription factor: SNAPC2 (small nuclear RNA activating complex polypeptide 2)
